Disease: X-linked spasticity-intellectual disability-epilepsy syndrome
Species: Homo sapiens
Database: Orphanet rare diseases and associated genes
Description: A rare ARX-related epileptic encephalopathy characterized by infantile onset of myoclonic epilepsy with generalized spasticity, severe global developmental delay, and moderate to profound intellectual disability. Obligate female carriers show subtle, generalized hyperreflexia. Late onset progressive spastic ataxia has also been reported.
Identifier: ORPHA:3175
Parent terms: is a ARX-related epileptic encephalopathy; is a Rare syndromic intellectual disability without multiple congenital anomalies/dysmorphic syndrome

Associated genes (1):
- ARX (aristaless related homeobox): disease-causing germline mutation(s), PMID:12177367
